Relations of Homo sapiens SCG5 in curated interaction databases, through Pathway Commons

SCG5 interacts with AGTR1 (IntAct/BioGRID) [PMID 28298427]; CCR2 (IntAct/BioGRID) [PMID 28298427]; CHAC1 (BioGRID) [PMID 33961781]; CRYAB (BioGRID) [PMID 33961781]; CSH2 (IntAct/BioGRID) [PMID 28514442, 33961781]; CSNK1E (BioGRID) [PMID 33961781]; DUSP14 (BioGRID) [PMID 33961781]; EFHD1 (BioGRID) [PMID 33961781]; FABP4 (BioGRID) [PMID 33961781]; FBXL17 (BioGRID) [PMID 31560077]; H2AC20 (BioGRID) [PMID 33961781]; INS (BioGRID) [PMID 32457219]; KHDRBS1 (IntAct/BioGRID) [PMID 21988832]; LRRC15 (BioGRID) [PMID 33961781]; MACROH2A1 (BioGRID) [PMID 33961781]; MEOX2 (BioGRID) [PMID 32296183]; NR1H2 (BioGRID) [PMID 15604093]; PCSK2 (HPRD) [PMID 11439082]; PLCD1 (BioGRID) [PMID 33961781]; PSTPIP1 (IntAct) [PMID 17353931]; SELENBP1 (BioGRID) [PMID 33961781]; UBQLN1 (IntAct/BioGRID) [PMID 25416956]; UBQLN2 (IntAct/BioGRID) [PMID 32296183]; UBQLN4 (IntAct/BioGRID/HPRD) [PMID 16169070, 16713569].